# cystitis

Organism: Drosophila melanogaster
Source: Alliance of Genome Resources disease annotations
Evidence codes: IEA electronic annotation

A bladder disease that is characterized by inflammation of the bladder.

Associated genes (13):
- Cat (Catalase): marker via orthology, IEA based on Cat (Rno)
- CatB (Catalase B): marker via orthology, IEA based on Cat (Rno)
- cd (cardinal): marker via orthology, IEA based on Mpo (Rno)
- CG7497 (uncharacterized protein): implicated via orthology, IEA based on Ptger4 (Rno)
- cysu (Curly Su): marker via orthology, IEA based on Mpo (Rno)
- Hml (Hemolectin): marker via orthology, IEA based on MUC2 (Hsa), MUC5AC (Hsa)
- Pvr (PDGF- and VEGF-receptor related): implicated via orthology, IEA based on Kdr (Rno)
- Pxd (Peroxidase): marker via orthology, IEA based on Mpo (Rno)
- Sod1 (Superoxide dismutase 1): marker via orthology, IEA based on Sod1 (Rno)
- Sod2 (Superoxide dismutase 2 (Mn)): marker via orthology, IEA based on Sod2 (Rno)
- Sod3 (Superoxide dismutase 3): marker via orthology, IEA based on Sod1 (Rno)
- TkR99D (Tachykinin-like receptor at 99D): implicated via orthology, IEA based on Tacr1 (Rno)
- Trhn (Tryptophan hydroxylase neuronal): marker via orthology, IEA based on Tph2 (Rno)

Further genes annotated to more specific terms (12):
- Cdk2 (Cyclin-dependent kinase 2)
- p38a (p38a MAP kinase)
- Nos (Nitric oxide synthase)
- Octbeta2R (Octopamine beta2 receptor)
- CycD (Cyclin D)
- Octbeta3R (Octopamine beta3 receptor)
- Cdk4 (Cyclin-dependent kinase 4)
- vn (vein)
- p38b (p38b MAP kinase)
- mTor (mechanistic Target of rapamycin)
- Egfr (Epidermal growth factor receptor)
- sima (similar)

Identifier: DOID:1679
Synonyms: Cystitides
Parent terms: is a bladder disease
Child terms with annotated genes: interstitial cystitis (12)
